microRNA: gga-miR-1764-3p
Species: Gallus gallus
Database: miRDB v6.0
Method: targets predicted by MirTarget, scored from 50 to 100; a score above 80 is most likely real

Predicted targets, score 80 to 90 (121):
- ACSBG1 (acyl-CoA synthetase bubblegum family member 1)
- ADAMTSL1 (ADAMTS like 1)
- AGO1 (argonaute 1, RISC catalytic component)
- AK5 (adenylate kinase 5)
- ALDH6A1 (aldehyde dehydrogenase 6 family member A1)
- AMY1A (amylase, alpha 1A; hepatic)
- ASB7 (ankyrin repeat and SOCS box containing 7)
- ATXN1 (ataxin 1)
- BGN (biglycan)
- BMP6 (bone morphogenetic protein 6)
- C4H4ORF46 (chromosome 4 open reading frame, human C4orf46)
- C9ORF152 (chromosome 2 open reading frame, human C9orf152)
- C9orf72 (C9orf72-SMCR8 complex subunit homolog)
- CADM2 (cell adhesion molecule 2)
- CAMK1D (calcium/calmodulin dependent protein kinase ID)
- CCSER2 (coiled-coil serine rich protein 2)
- CD74 (CD74 molecule)
- CHIA2 (acidic mammalian chitinase 2)
- CHST3 (carbohydrate sulfotransferase 3)
- CLASP2 (cytoplasmic linker associated protein 2)
- CMC1 (C-X9-C motif containing 1)
- CMPK1 (cytidine/uridine monophosphate kinase 1)
- COPS2 (COP9 signalosome subunit 2)
- CREB5 (cAMP responsive element binding protein 5)
- CRTC1 (CREB regulated transcription coactivator 1)
- CSMD2 (CUB and Sushi multiple domains 2)
- CYTH3 (cytohesin 3)
- DAB2IP (DAB2 interacting protein)
- DNAJC21 (DnaJ heat shock protein family (Hsp40) member C21)
- DPY19L3 (dpy-19 like 3 (C. elegans))
- EHD3 (EH domain containing 3)
- EIF2B2 (eukaryotic translation initiation factor 2B subunit beta)
- FAM126A (family with sequence similarity 126 member A)
- FAM76B (family with sequence similarity 76 member B)
- FBXO48 (F-box protein 48)
- GATSL2 (GATS protein like 2)
- GID8 (GID complex subunit 8)
- GNAO1 (G protein subunit alpha o1)
- GRM5 (glutamate receptor, metabotropic 5)
- GUCY1A2 (guanylate cyclase 1 soluble subunit alpha 2)
- HIP1R (huntingtin interacting protein 1 related)
- HRH1 (histamine receptor H1)
- HS6ST1 (heparan sulfate 6-O-sulfotransferase 1)
- IGDCC3 (immunoglobulin superfamily DCC subclass member 3)
- INO80D (INO80 complex subunit D)
- INSYN2A (inhibitory synaptic factor 2A)
- JPH1 (junctophilin 1)
- KBTBD13 (kelch repeat and BTB domain containing 13)
- KLHL10 (kelch like family member 10)
- KLHL29 (kelch like family member 29)
- KLHL34 (kelch like family member 34)
- LOC107050459 (translation initiation factor IF-2-like)
- LOC424748 (coagulation factor IX-like)
- LOC769512 (uncharacterized LOC769512)
- LRRC1 (leucine rich repeat containing 1)
- MRPL45 (mitochondrial ribosomal protein L45)
- MYLK (myosin light chain kinase)
- NAA25 (N(alpha)-acetyltransferase 25, NatB auxiliary subunit)
- NEURL1 (neuralized E3 ubiquitin protein ligase 1)
- NFIA (nuclear factor I A)
- NFYA (nuclear transcription factor Y subunit alpha)
- NIPA1 (non imprinted in Prader-Willi/Angelman syndrome 1)
- NOC3L (NOC3 like DNA replication regulator)
- NPEPL1 (aminopeptidase-like 1)
- NR4A3 (nuclear receptor subfamily 4 group A member 3)
- NTL (neurotrypsin-like)
- ONECUT2 (one cut homeobox 2)
- OPHN1 (oligophrenin 1)
- P2RX5 (purinergic receptor P2X 5)
- PAFAH1B1 (platelet activating factor acetylhydrolase 1b regulatory subunit 1)
- PATZ1 (POZ/BTB and AT hook containing zinc finger 1)
- PAX5 (paired box 5)
- PFDN5 (prefoldin subunit 5)
- PHOSPHO1 (phosphoethanolamine/phosphocholine phosphatase)
- PLEKHG7 (pleckstrin homology and RhoGEF domain containing G7)
- PLXNA2 (plexin A2)
- PLXNC1 (plexin C1)
- PPIP5K1 (diphosphoinositol pentakisphosphate kinase 1)
- PROK1 (prokineticin 1)
- RAD51B (RAD51 paralog B)
- RAPGEF2 (Rap guanine nucleotide exchange factor 2)
- RFLNA (refilin A)
- RFXANK (regulatory factor X associated ankyrin containing protein)
- RIMS1 (regulating synaptic membrane exocytosis 1)
- RNF10 (ring finger protein 10)
- RNF126 (ring finger protein 126)
- RNF14 (ring finger protein 14)
- RPS6KA3 (ribosomal protein S6 kinase A3)
- RWDD2A (RWD domain containing 2A)
- SAMD12 (sterile alpha motif domain containing 12)
- SCFD2 (sec1 family domain containing 2)
- SHISA1 (shisa like 1)
- SLC13A2 (solute carrier family 13 member 2)
- SLC2A13 (solute carrier family 2 member 13)
- SLC6A17 (solute carrier family 6 member 17)
- SMS (spermine synthase)
- SMURF2 (SMAD specific E3 ubiquitin protein ligase 2)
- SPAG9 (sperm associated antigen 9)
- SPOP (speckle type BTB/POZ protein)
- SSB (Sjogren syndrome antigen B)
- STRBP (spermatid perinuclear RNA binding protein)
- STX16 (syntaxin 16)
- STX17 (syntaxin 17)
- SUSD6 (sushi domain containing 6)
- SYK (spleen associated tyrosine kinase)
- SYT11 (synaptotagmin 11)
- TJP1 (tight junction protein 1)
- TMEM135 (transmembrane protein 135)
- TMEM163 (transmembrane protein 163)
- TMEM168 (transmembrane protein 168)
- TMEM184A (transmembrane protein 184A)
- TRPC5 (transient receptor potential cation channel subfamily C member 5)
- UHMK1 (U2AF homology motif kinase 1)
- UHRF2 (ubiquitin like with PHD and ring finger domains 2)
- VIT (vitrin)
- WBP2NL (WBP2 N-terminal like)
- WDR89 (WD repeat domain 89)
- WISP2 (WNT1 inducible signaling pathway protein 2)
- ZDHHC15 (zinc finger DHHC-type containing 15)
- ZRANB3 (zinc finger RANBP2-type containing 3)
- ZSWIM6 (zinc finger SWIM-type containing 6)

Predicted targets, score 90 to 100 (46):
SGCB, CHD7, RIMS3, MANEAL, ZNF423, ZFHX4, KIAA1328, JAKMIP3, CNOT6L, SYNGR3, PLXDC2, SSPN, PCSK2, GPR12, PRKAA2, HSD17B4, FYCO1, TCEA1, DENND5A, YWHAG, CA6, SPATS2L, MTNAP1, UBE3C, CNOT4,
AGTR1, STK32A, RTF1, ZHX3, UBE2V1, TSTD1, SLC6A6, SCN8A, FOXK1, ATP11C, PRKAR2A, USP47, LMNAL, KDM4A, KLF12, ZNRF2, LSM11, UBE2N, BYSL, C5orf24, COBL

Transcript models since retired from RefSeq, score 80 or more (114):
XM_003640755 XM_004934926 XM_004935648 XM_004936975 XM_004937722 XM_004937723 XM_004937725 XM_004937731 XM_004939917 XM_004942368 XM_004942371 XM_004943989 XM_015275676 XM_015275962 XM_015275963 XM_015275967 XM_015276047 XM_015276057 XM_015276061 XM_015276069 XM_015276078 XM_015276082 XM_015276084 XM_015276088 XM_015276619
XM_015278095 XM_015278214 XM_015278976 XM_015278977 XM_015278979 XM_015278981 XM_015279004 XM_015279423 XM_015279789 XM_015279794 XM_015279796 XM_015280210 XM_015281248 XM_015281249 XM_015281308 XM_015282315 XM_015282317 XM_015282318 XM_015282319 XM_015282663 XM_015282790 XM_015283727 XM_015283863 XM_015284514 XM_015284515
XM_015284905 XM_015284906 XM_015285053 XM_015285054 XM_015285055 XM_015285321 XM_015285322 XM_015285323 XM_015285324 XM_015285325 XM_015285326 XM_015285327 XM_015285328 XM_015285438 XM_015285439 XM_015287498 XM_015287594 XM_015287966 XM_015287969 XM_015287974 XM_015288332 XM_015288399 XM_015288648 XM_015288794 XM_015288799
XM_015288805 XM_015288813 XM_015289012 XM_015289015 XM_015289392 XM_015289414 XM_015291041 XM_015291385 XM_015291525 XM_015292012 XM_015292149 XM_015292150 XM_015292151 XM_015292152 XM_015292153 XM_015292154 XM_015292274 XM_015292400 XM_015293090 XM_015293097 XM_015294032 XM_015294452 XM_015295540 XM_015295541 XM_015295542
XM_015295543 XM_015295544 XM_015295547 XM_015295548 XM_015296314 XM_015297840 XM_015298937 XM_015298938 XM_015298944 XM_015299435 XM_015300258 XM_015300259 XM_417073 XM_422589
